Organism: Drosophila melanogaster
Source: Alliance of Genome Resources curated wild-type expression

Genes expressed here (1):
- ple (pale): (adult stage, in situ reporter) PMID:18395827; (adult stage, in situ reporter) PMID:19597562; 1 more

Structure: mushroom body alpha lobe slice 2
Largest, central-most slice of the mushroom body alpha lobe.
Identifier: FBbt:00100286
Synonyms: alpha lobe shaft; alpha-2; alpha2; alpha2 compartment; mushroom body alpha lobe segment 2
Parent terms: is a mushroom body alpha lobe slice
